# ERBB3:ERBB2 complex

Organism: Homo sapiens
Source: Gene Ontology annotations
Aspect: cellular component
Evidence codes: IDA direct assay

A heterodimeric complex between the tyrosine kinase receptor ERBB2 and a ligand-activated receptor ERBB3. ERBB2, which does not bind any known ligand, is activated through formation of a heterodimer with another ligand-activated ERBB family member such as ERBB3.

Genes annotated directly (2):
- ERBB2 (erb-b2 receptor tyrosine kinase 2): part of, IDA PMID:12000754
- ERBB3 (erb-b2 receptor tyrosine kinase 3): part of, IDA PMID:12000754

Identifier: GO:0038143
Parent terms: is a plasma membrane signaling receptor complex
